Organism: Rattus norvegicus
Source: Gene Ontology annotations
Aspect: molecular function
Evidence codes: IEA electronic annotation; ISO sequence orthology; ISS sequence or structural similarity

Genes annotated directly (1):
- Clybl (citramalyl-CoA lyase): enables, IEA; ISS; ISO

GO term: malate synthase activity
Catalysis of the reaction: acetyl-CoA + glyoxylate + H2O = (S)-malate + CoA + H+.
Identifier: GO:0004474
Parent terms: is a acyltransferase activity, acyl groups converted into alkyl on transfer
